Gene list: hsa-miR-3913-3p
Species: Homo sapiens
Database: Harmonizome dataset TargetScan Predicted Nonconserved microRNA Targets
Link: http://www.targetscan.org/cgi-bin/targetscan/vert_70/targetscan.cgi?mirg=hsa-miR-3913-3p
Set type: microRNA
Association: target gene-microRNA associations predicted using nonconserved miRNA seed sequences
Measurement: association by computational motif search

Genes (291):
TLL2 PSMC6 SLC9C2 SLC5A12 ZNF790 KYNU SCIN DCAF13 PRXL2A PPCS CMTM6 AMIGO2 KCNN1 TP53BP2 BICC1 SUZ12 UGT2A3 TENT2 GINS4 P2RY2 ERGIC2 XDH CCDC190 AIG1 EFCAB11
MAGI3 RAB3C RGS18 AKIRIN1 GLB1 ANLN MITF DISC1 VMA21 LUC7L3 PCDHB16 ACTR8 RTN4IP1 CR2 PHF20L1 TLL1 SDR42E1 LRRC7 ANAPC7 BDH2 LY75 HSD17B11 IL13 GTF3C3 PMP2
TRAPPC2 PLEKHB2 ATP1B3 THAP6 DICER1 NKAPD1 MOB4 C1orf185 EMG1 HSPE1-MOB4 IL2RA KANSL1L DYNC2H1 KDR NPR2 YPEL1 SLC5A5 AP1S3 METTL23 CD33 RPP30 KRTAP4-9 KRTAP4-11 KRTAP4-7 UBE4A
ALOX5AP CDIPT VSTM4 MOB1B TP53RK PDE1B RNASE4 C18ORF21 PRIM2 SELL GPC6 ZNF665 SUDS3 ESCO2 RCC1 RNF14 ZNF354A ZDHHC3 ST6GALNAC2 BHLHE41 MPL PLPP6 GREB1 TRPC6 NHEJ1
GUF1 VWA8 ARHGEF3 FGD1 RSRC2 MAF FAM174A MEGF10 NCOA3 TYSND1 KCTD4 AGXT2 FNIP2 VANGL1 PAGE4 RNF114 TANK LAMP2 CLEC16A QRSL1 ABCD3 STARD3 TANC1 PRPF38B SMAD9
UBTD2 ZNF257 ZNF185 RBM19 ZNF195 MYLIP PBXIP1 TIGD6 KLHL5 CD300LB PPFIA2 KCNAB2 TNFAIP3 BEND7 ATG7 IL22RA1 SENP7 CFAP263 PDE4B NEUROD6 PIGZ PDS5B RNF212 CUL4B HS2ST1
ALDH3B1 ZNF469 TPCN1 AEN FCHO2 CCDC141 UBE2D1 NECTIN1 OSGEP SPTLC1 ZNF516 ACSL3 CYREN RHPN2 DDX47 MRPL1 SLC2A5 TMEM70 RBL1 MRPS2 PAF1 CCDC88A C10orf62 DIS3 SLA
EXT2 CD244 NEU3 SNX3 TXNDC16 RTP1 ATP10D ABHD2 ASPH ATP6V1C1 SLC35A5 MID1 H3-5 FAM133A CTR9 FAM111A LRPAP1 PLEKHG1 CBLN4 LILRA5 CNTLN BRWD1 FRS2 PTGIS HPS3
SLC51A MTMR2 ZNF804A SYP ABHD15 UNC5D ATM PPIF WWC3 SHISA7 MCM8 TERF1 GPD1L ANKRD6 CLVS1 PKN2 CD93 RPL28 SNTB1 RETREG1 KCNMB2 LVRN EMC1 MSN LYPD1
EML4 LMAN1 WASHC4 CAPZA2 RAP1GDS1 PLEKHA7 FAXC TPGS2 SNTB2 ELAPOR2 RASGRF1 CCAR2 PDGFRL LGR6 FBXW8 ABCA8 PCDH11X GID8 GRB10 COG2 TMEM163 SLC7A3 DUSP4 PCDH11Y CYP3A43
CAMKK1 PRRC2C WIPF3 RMDN1 TRIM35 SMYD4 NETO1 SEMA5A UNC119B HRH1 PLSCR4 SPSB3 DDX55 PRSS54 TBC1D15 PA2G4 PTK2 CCL7 KLHL31 PGAP2 NFASC CHP2 UTP11 MCCC2 CDC23
RIDA C5AR2 FGL2 CCDC120 NUDT11 TC2N ATP2C1 PUDP MAVS EMX2 FGD4 HCP5 TMEM25 MRC1 PPP1R9A DYNAP
